Organism: Homo sapiens
Source: miEAA, miRTarBase mature

microRNAs (14):
- hsa-miR-548j-3p
- hsa-miR-610
- hsa-miR-548aq-3p
- hsa-miR-124-3p
- hsa-miR-548ah-3p
- hsa-miR-548aj-3p
- hsa-miR-3163
- hsa-miR-548x-3p
- hsa-miR-193b-3p
- hsa-miR-548am-3p
- hsa-miR-210-3p
- hsa-miR-548ae-3p
- hsa-miR-505-3p
- hsa-miR-106b-5p

microRNA set: ELK3
